Disease: NEURODEVELOPMENTAL DISORDER WITH MICROCEPHALY AND MOVEMENT ABNORMALITIES
Species: Homo sapiens
Database: Rat Genome Database disease ontology annotations
Description: This disease is an autosomal recessive disorder characterized by global developmental delay, impaired intellectual development with poor or absent speech, and delayed walking with an abnormal gait.
Identifier: DOID:9007570
Synonyms: NEDMIM
Parent terms: is a microcephaly; is a movement disease; is a Neurodevelopmental Disorders
Evidence codes: IAGP association of genotype and phenotype

Genes annotated directly (1):
- TTI1 (TELO2 interacting protein 1): IAGP from ClinVar; IAGP from OMIM; IAGP from ClinVar PMID:25741868; 1 more
